# hexosyltransferase activity

Organism: Candida parapsilosis CDC317
Source: Gene Ontology annotations
Aspect: molecular function
Evidence codes: IEA electronic annotation

Catalysis of the transfer of a hexosyl group from one compound (donor) to another (acceptor).

Genes annotated directly (3):
- ALG8 (dolichyl-P-Glc:Glc1Man(9)GlcNAc(2)-PP-dolichol alpha-1,3-glucosyltransferase): enables, IEA
- CPAR2_109880 (N-acetylglucosaminyldiphosphodolichol N-acetylglucosaminyltransferase catalytic subunit): enables, IEA
- UGT51C1 (Ugt51c1p): enables, IEA

Further genes annotated to more specific terms (28):
PMT5, BMT8, MNT2, PMT2, PMT4, MNN9, BMT7, GPI1, CPAR2_601550, CPAR2_400660, PMT1, BMT4, PMT6, CPAR2_203110, GPH1, ALG1, ANP1, OCH1, MNT1, STT3, CPAR2_601090, MNT3, CPAR2_403590, GSL1, CPAR2_106990,
BMT3, CHS8, FKS2

Identifier: GO:0016758
Synonyms: transferase activity, transferring hexosyl groups
Parent terms: is a glycosyltransferase activity
Child terms with annotated genes: mannosyltransferase activity (22); oligosaccharyl transferase activity (1); 1,4-alpha-oligoglucan phosphorylase activity (1); acetylglucosaminyltransferase activity (2); glucosyltransferase activity (2)
